Organism: Homo sapiens
Source: Orphanet rare diseases and associated genes

Associated genes (1):
- TF (transferrin): disease-causing germline mutation(s)

Disease: Congenital atransferrinemia
Congenital atransferrinemia is a very rare hematologic disease caused by a transferrin (TF) deficiency and characterized by microcytic, hypochromic anemia (manifesting with pallor, fatigue and growth retardation) and iron overload, and that can be fatal if left untreated.
Identifier: ORPHA:1195
Parent terms: is a Disorder of iron metabolism and transport; is a Constitutional anemia due to iron metabolism disorder
